C15orf38-AP3S2
Homo sapiens, miEAA, NPInter mature

microRNAs (4):
hsa-miR-34a-3p, hsa-miR-34c-3p, hsa-miR-449a, hsa-miR-449b-3p
